Gene set: PMC12079334-ADVS-12-2501734-s002.pdf-128-ENSG00000189079_ARID2
Species: Homo sapiens
Database: Harmonizome dataset Rummagene Transcription Factor Associations 2026
Study: PMC12079334
Set type: transcription factor
Association: gene-transcription factor associations from automated text-mining of biomedical literature
Measurement: association by text-mining

Genes (58):
- ADCY6 (adenylate cyclase 6)
- AMIGO2 (adhesion molecule with Ig like domain 2)
- ARF3 (ARF GTPase 3)
- ASB8 (ankyrin repeat and SOCS box containing 8)
- ASIC1 (acid sensing ion channel subunit 1)
- ATF1 (activating transcription factor 1)
- BCDIN3D (BCDIN3 domain containing RNA methyltransferase)
- C1QL4 (complement C1q like 4)
- CACNB3 (calcium voltage-gated channel auxiliary subunit beta 3)
- CCDC184 (coiled-coil domain containing 184)
- CCNT1 (cyclin T1)
- CERS5 (ceramide synthase 5)
- COX14 (cytochrome c oxidase assembly factor COX14)
- CSRNP2 (cysteine and serine rich nuclear protein 2)
- DAZAP2 (DAZ associated protein 2)
- DDN (dendrin)
- DDX23 (DEAD-box helicase 23)
- DIP2B (DIP2 acetate--CoA ligase B (putative))
- DNAJC22 (DnaJ heat shock protein family (Hsp40) member C22)
- FKBP11 (FKBP prolyl isomerase 11)
- FMNL3 (formin like 3)
- HDAC7 (histone deacetylase 7)
- KANSL2 (KAT8 regulatory NSL complex subunit 2)
- KCNH3 (potassium voltage-gated channel subfamily H member 3)
- KMT2D (lysine methyltransferase 2D)
- LARP4 (La ribonucleoprotein 4)
- LETMD1 (LETM1 domain containing 1)
- LIMA1 (LIM domain and actin binding 1)
- LMBR1L (limb development membrane protein 1 like)
- MCRS1 (microspherule protein 1)
- NCKAP5L (NCK associated protein 5 like)
- PFKM (phosphofructokinase, muscle)
- POU6F1 (POU class 6 homeobox 1)
- PRKAG1 (protein kinase AMP-activated non-catalytic subunit gamma 1)
- PRPF40B (pre-mRNA processing factor 40B)
- RACGAP1 (Rac GTPase activating protein 1)
- RAPGEF3 (Rap guanine nucleotide exchange factor 3)
- RHEBL1 (RHEB like 1)
- RND1 (Rho family GTPase 1)
- RPAP3 (RNA polymerase II associated protein 3)
- SCAF11 (SR-related CTD associated factor 11)
- SENP1 (SUMO specific peptidase 1)
- SLC11A2 (solute carrier family 11 member 2)
- SLC38A1 (solute carrier family 38 member 1)
- SLC38A2 (solute carrier family 38 member 2)
- SLC48A1 (solute carrier family 48 member 1)
- SMARCD1 (SWI/SNF related BAF chromatin remodeling complex subunit D1)
- SPATS2 (spermatogenesis associated serine rich 2)
- TFCP2 (transcription factor CP2)
- TMBIM6 (transmembrane BAX inhibitor motif containing 6)
- TMEM106C (transmembrane protein 106C)
- TROAP (trophinin associated protein)
- TUBA1A (tubulin alpha 1a)
- TUBA1B (tubulin alpha 1b)
- TUBA1C (tubulin alpha 1c)
- VDR (vitamin D receptor)
- WNT10B (Wnt family member 10B)
- ZNF641 (zinc finger protein 641)
